microRNA set: negative regulation of tyrosine phosphorylation of STAT protein (GO:0042532)
Species: Homo sapiens
Database: miEAA, GO Annotations indirect mature

microRNAs (334):
hsa-miR-4449, hsa-miR-744-3p, hsa-miR-758-5p, hsa-miR-4495, hsa-miR-1248, hsa-miR-5586-3p, hsa-miR-3675-5p, hsa-miR-340-3p, hsa-miR-7150, hsa-miR-4746-5p, hsa-miR-548as-3p, hsa-miR-6510-5p, hsa-miR-5589-3p, hsa-miR-877-3p, hsa-miR-939-3p, hsa-miR-2113, hsa-miR-6779-5p, hsa-miR-7973, hsa-miR-5787, hsa-miR-6875-3p, hsa-miR-30b-5p, hsa-miR-4668-5p, hsa-miR-522-5p, hsa-miR-124-3p, hsa-miR-126-5p,
hsa-miR-4477a, hsa-miR-1471, hsa-miR-211-5p, hsa-miR-6085, hsa-miR-3666, hsa-miR-362-3p, hsa-miR-4735-5p, hsa-miR-4266, hsa-miR-548c-3p, hsa-miR-3187-5p, hsa-miR-5703, hsa-miR-548av-3p, hsa-miR-3159, hsa-miR-380-5p, hsa-miR-661, hsa-miR-6805-3p, hsa-miR-5001-5p, hsa-miR-5698, hsa-miR-7705, hsa-miR-3672, hsa-miR-218-2-3p, hsa-miR-1236-3p, hsa-miR-155-5p, hsa-miR-6822-5p, hsa-let-7i-5p,
hsa-miR-6851-5p, hsa-miR-224-3p, hsa-let-7a-5p, hsa-let-7e-5p, hsa-miR-4768-3p, hsa-miR-301a-3p, hsa-miR-8055, hsa-miR-330-5p, hsa-miR-7106-5p, hsa-miR-523-5p, hsa-miR-4694-3p, hsa-miR-3917, hsa-miR-215-5p, hsa-let-7c-5p, hsa-miR-1273h-5p, hsa-miR-1267, hsa-miR-4492, hsa-miR-331-3p, hsa-miR-130a-3p, hsa-miR-887-5p, hsa-miR-4724-5p, hsa-miR-4312, hsa-miR-15b-5p, hsa-miR-452-3p, hsa-miR-505-5p,
hsa-miR-762, hsa-miR-92a-1-5p, hsa-miR-8062, hsa-miR-4517, hsa-miR-193b-3p, hsa-let-7g-5p, hsa-miR-455-5p, hsa-miR-527, hsa-miR-4755-5p, hsa-miR-4696, hsa-miR-379-3p, hsa-miR-107, hsa-miR-4425, hsa-miR-6720-5p, hsa-miR-508-3p, hsa-miR-210-3p, hsa-miR-8071, hsa-miR-4430, hsa-miR-4775, hsa-miR-380-3p, hsa-miR-5681a, hsa-miR-5189-5p, hsa-miR-584-5p, hsa-miR-1229-3p, hsa-miR-500a-3p,
hsa-miR-411-3p, hsa-miR-4283, hsa-miR-504-3p, hsa-miR-889-3p, hsa-miR-3689d, hsa-miR-519c-5p, hsa-miR-4766-3p, hsa-miR-6869-5p, hsa-miR-1202, hsa-miR-20a-5p, hsa-miR-216a-5p, hsa-miR-545-3p, hsa-miR-30e-5p, hsa-miR-3148, hsa-miR-4736, hsa-miR-3972, hsa-miR-767-5p, hsa-miR-6134, hsa-miR-671-5p, hsa-miR-345-3p, hsa-miR-522-3p, hsa-miR-93-5p, hsa-miR-6813-5p, hsa-miR-6883-5p, hsa-miR-1827,
hsa-miR-518f-5p, hsa-miR-3117-5p, hsa-miR-519b-5p, hsa-miR-3133, hsa-miR-19a-3p, hsa-miR-630, hsa-miR-192-5p, hsa-miR-4524a-3p, hsa-miR-5006-5p, hsa-miR-1237-3p, hsa-miR-4795-5p, hsa-miR-30c-1-3p, hsa-miR-4797-5p, hsa-miR-302c-3p, hsa-miR-4327, hsa-miR-6512-3p, hsa-miR-5583-3p, hsa-miR-941, hsa-miR-185-3p, hsa-miR-8081, hsa-miR-4670-3p, hsa-miR-518e-5p, hsa-miR-17-5p, hsa-miR-524-5p, hsa-miR-25-3p,
hsa-miR-520c-5p, hsa-miR-186-5p, hsa-miR-590-3p, hsa-miR-188-5p, hsa-miR-3646, hsa-miR-4755-3p, hsa-miR-16-5p, hsa-miR-130b-3p, hsa-miR-30a-5p, hsa-miR-6828-5p, hsa-miR-6750-5p, hsa-miR-6808-5p, hsa-miR-454-3p, hsa-miR-129-5p, hsa-miR-31-5p, hsa-miR-1253, hsa-miR-576-3p, hsa-miR-6079, hsa-miR-8087, hsa-miR-5006-3p, hsa-miR-1304-5p, hsa-miR-26b-5p, hsa-miR-203a-3p, hsa-miR-612, hsa-miR-5584-5p,
hsa-miR-7161-5p, hsa-miR-4777-5p, hsa-miR-4305, hsa-miR-4516, hsa-miR-512-3p, hsa-miR-149-3p, hsa-miR-4489, hsa-miR-197-3p, hsa-miR-6165, hsa-miR-8485, hsa-miR-25-5p, hsa-miR-4500, hsa-miR-153-5p, hsa-miR-670-5p, hsa-miR-4498, hsa-miR-508-5p, hsa-miR-329-3p, hsa-miR-3940-3p, hsa-miR-5087, hsa-miR-5584-3p, hsa-miR-4520-3p, hsa-miR-96-3p, hsa-miR-30d-5p, hsa-miR-6788-5p, hsa-miR-5190,
hsa-let-7d-5p, hsa-miR-4656, hsa-miR-222-3p, hsa-miR-8060, hsa-miR-4795-3p, hsa-miR-221-3p, hsa-miR-6885-3p, hsa-miR-553, hsa-miR-3689c, hsa-miR-3135b, hsa-miR-32-5p, hsa-miR-30c-2-3p, hsa-miR-4763-3p, hsa-miR-92b-3p, hsa-miR-4793-3p, hsa-miR-1247-3p, hsa-miR-92a-3p, hsa-miR-143-5p, hsa-miR-142-3p, hsa-miR-4486, hsa-miR-30b-3p, hsa-miR-29b-1-5p, hsa-miR-6501-5p, hsa-miR-518a-5p, hsa-miR-4783-3p,
hsa-miR-6893-5p, hsa-miR-4732-3p, hsa-miR-6765-5p, hsa-miR-7113-3p, hsa-miR-5186, hsa-miR-4690-5p, hsa-miR-3152-3p, hsa-miR-33a-3p, hsa-miR-219b-3p, hsa-miR-6860, hsa-miR-3194-3p, hsa-miR-367-5p, hsa-miR-363-3p, hsa-miR-520f-3p, hsa-miR-5007-3p, hsa-miR-106a-5p, hsa-miR-503-3p, hsa-miR-125b-5p, hsa-miR-9500, hsa-miR-98-5p, hsa-miR-526a-5p, hsa-miR-4722-5p, hsa-miR-6729-5p, hsa-miR-4473, hsa-let-7f-5p,
hsa-miR-3184-5p, hsa-miR-302f, hsa-miR-6849-3p, hsa-miR-4505, hsa-miR-6780a-5p, hsa-miR-514b-5p, hsa-miR-6826-3p, hsa-miR-3689b-3p, hsa-miR-4779, hsa-miR-4709-3p, hsa-miR-103a-3p, hsa-miR-4434, hsa-miR-658, hsa-miR-423-5p, hsa-miR-6864-3p, hsa-miR-759, hsa-miR-326, hsa-miR-1228-5p, hsa-miR-1-3p, hsa-miR-186-3p, hsa-miR-335-5p, hsa-miR-367-3p, hsa-miR-301b-3p, hsa-miR-1825, hsa-miR-142-5p,
hsa-miR-122-5p, hsa-miR-4497, hsa-miR-1264, hsa-miR-4433b-3p, hsa-miR-6770-5p, hsa-miR-513c-5p, hsa-miR-4728-5p, hsa-miR-4458, hsa-miR-1285-3p, hsa-let-7b-5p, hsa-miR-30c-5p, hsa-miR-6799-5p, hsa-miR-518d-5p, hsa-miR-548g-3p, hsa-miR-1207-5p, hsa-miR-19b-3p, hsa-miR-340-5p, hsa-miR-563, hsa-miR-766-3p, hsa-miR-335-3p, hsa-miR-6785-5p, hsa-miR-21-5p, hsa-miR-3922-5p, hsa-miR-1178-3p, hsa-miR-6868-3p,
hsa-miR-6861-5p, hsa-miR-520d-5p, hsa-miR-431-5p, hsa-miR-3689a-3p, hsa-miR-4295, hsa-miR-4488, hsa-miR-6832-3p, hsa-miR-4765, hsa-miR-4695-5p, hsa-miR-106b-5p, hsa-miR-4319, hsa-miR-548u, hsa-miR-125a-5p, hsa-miR-6866-3p, hsa-miR-10a-5p, hsa-miR-940, hsa-miR-4281, hsa-miR-3138, hsa-miR-5691, hsa-miR-1279, hsa-miR-623, hsa-miR-519a-5p, hsa-miR-4423-5p, hsa-miR-519d-3p, hsa-miR-378g,
hsa-miR-204-5p, hsa-miR-4778-3p, hsa-miR-4661-3p, hsa-miR-20b-5p, hsa-miR-4649-5p, hsa-miR-1289, hsa-miR-3652, hsa-miR-542-3p, hsa-miR-7703
